# nucleobase-containing small molecule metabolic process

Organism: Arabidopsis thaliana
Source: Gene Ontology annotations
Aspect: biological process
Further genes annotated only to more specific terms: 437
Evidence codes: IEA electronic annotation

The cellular chemical reactions and pathways involving a nucleobase-containing small molecule: a nucleobase, a nucleoside, or a nucleotide.

Genes annotated directly (1):
- AT4G29630 (Cytidine/deoxycytidylate deaminase family protein): involved in, IEA

Identifier: GO:0055086
Synonyms: nucleobase, nucleoside and nucleotide metabolism
Parent terms: is a nucleobase-containing compound metabolic process; is a small molecule metabolic process
Child terms with annotated genes: nucleoside phosphate metabolic process (384); nucleobase metabolic process (42); nucleoside metabolic process (44); nucleobase-containing small molecule biosynthetic process (15); nucleobase-containing small molecule catabolic process (17)
